Term: ICD10:Q776
Species: Homo sapiens
Database: DISEASES (Jensen lab), knowledge channel; confidence from 1 to 5

Genes annotated directly (2):
- EVC2 (EvC ciliary complex subunit 2): confidence 5, MedlinePlus
- EVC (EvC ciliary complex subunit 1): confidence 5, MedlinePlus
